GO term: anterograde dendritic transport of neurotransmitter receptor complex
Species: Caenorhabditis elegans
Database: Gene Ontology annotations
Description: The directed movement of a neurotransmitter receptor complex along microtubules in nerve cell dendrites towards the postsynapse.
Identifier: GO:0098971
Parent terms: is a receptor localization to synapse; is a anterograde dendritic transport
Aspect: biological process
Evidence codes: IBA biological aspect of ancestor

Genes annotated directly (2):
- osm-3 (Osmotic avoidance abnormal protein 3): involved in, IBA
- unc-116 (Kinesin heavy chain): involved in, IBA
